NEK3 (NIMA related kinase 3)
Homo sapiens, KEA3, BioGRID 2021 library

Content: binding partners from BioGRID

Interacting proteins (8):
- TNFSF8 (TNF superfamily member 8)
- CDK13 (cyclin dependent kinase 13)
- HDAC6 (histone deacetylase 6)
- CPNE2 (copine 2)
- NMNAT1 (nicotinamide nucleotide adenylyltransferase 1)
- CDCA8 (cell division cycle associated 8)
- BPGM (bisphosphoglycerate mutase)
- VSIG4 (V-set and immunoglobulin domain containing 4)
